Organism: Homo sapiens
Source: Probes & Drugs

Targets (11):
- ALDH1A1 (aldehyde dehydrogenase 1 family member A1): biochemical pActivity 4.45
- CYP73A16: biochemical pActivity 6.1
- DEOA: biochemical pActivity 4.3
- FBXO3 (F-box protein 3): biochemical pActivity 5.15
- HPGD (15-hydroxyprostaglandin dehydrogenase): biochemical pActivity 4.8
- IMPA1 (inositol monophosphatase 1): biochemical pActivity 4.93
- KDM4E (lysine demethylase 4E): biochemical pActivity 4.75
- NCOA2 (nuclear receptor coactivator 2): biochemical pActivity 5.09
- PPARG (peroxisome proliferator activated receptor gamma): biochemical pActivity 5.09
- PPO2: biochemical pActivity 5.19
- RXFP1 (relaxin family peptide receptor 1): biochemical pActivity 4.6

Compound: PD119581
